Disease: sebaceous gland neoplasm
Species: Caenorhabditis elegans
Database: Alliance of Genome Resources disease annotations
Description: New abnormal growth of tissue in the SEBACEOUS GLANDS.
Identifier: DOID:5759
Synonyms: sebaceous gland neoplasms; sebaceous neoplasm
Parent terms: is a skin benign neoplasm; is a sebaceous gland disease
Child terms with annotated genes: Muir-Torre syndrome (2)
Evidence codes: IEA electronic annotation

Associated genes (1):
- cki-2 (Cyclin-dependent kinase inhibitor domain-containing protein): marker via orthology, IEA based on CDKN1A (Hsa)

Further genes annotated to more specific terms (2):
- mlh-1 (DNA mismatch repair protein S5 domain-containing protein)
- msh-2 (DNA mismatch repair proteins mutS family domain-containing protein)
